Endothelial Progenitor cell:Blood
Homo sapiens, Enrichr library CellMarker Augmented 2021

Set type: marker genes of a cell type
Resource: http://biocc.hrbmu.edu.cn/CellMarker/

Genes (99):
- A2M (alpha-2-macroglobulin)
- ACKR1 (atypical chemokine receptor 1 (Duffy blood group))
- ACVRL1 (activin A receptor like type 1)
- ADGRF5 (adhesion G protein-coupled receptor F5)
- ADGRL4 (adhesion G protein-coupled receptor L4)
- ADH1B (alcohol dehydrogenase 1B (class I), beta polypeptide)
- APLNR (apelin receptor)
- AQP1 (aquaporin 1 (Colton blood group))
- ARHGEF15 (Rho guanine nucleotide exchange factor 15)
- BCL6B (BCL6B transcription repressor)
- C1QA (complement C1q A chain)
- C1QB (complement C1q B chain)
- C1QC (complement C1q C chain)
- C7 (complement C7)
- CALCRL (calcitonin receptor like receptor)
- CCL14 (C-C motif chemokine ligand 14)
- CCL21 (C-C motif chemokine ligand 21)
- CD163 (CD163 molecule)
- CD200 (CD200 molecule)
- CD34 (CD34 molecule)
- CD74 (CD74 molecule)
- CD93 (CD93 molecule)
- CDH5 (cadherin 5)
- CLDN5 (claudin 5)
- CLEC14A (C-type lectin domain containing 14A)
- CLIC5 (CLIC family member 5)
- COX4I2 (cytochrome c oxidase subunit 4I2)
- CPA3 (carboxypeptidase A3)
- CYYR1 (cysteine and tyrosine rich 1)
- ECSCR (endothelial cell surface expressed chemotaxis and apoptosis regulator)
- EDNRB (endothelin receptor type B)
- EMCN (endomucin)
- ERG (ETS transcription factor ERG)
- F13A1 (coagulation factor XIII A chain)
- FAM107A (family with sequence similarity 107 member A)
- FGD5 (FYVE, RhoGEF and PH domain containing 5)
- FHL5 (four and a half LIM domains 5)
- FLT1 (fms related receptor tyrosine kinase 1)
- FMO2 (flavin containing dimethylaniline monoxygenase 2)
- FMOD (fibromodulin)
- FREM1 (FRAS1 related extracellular matrix 1)
- GIMAP4 (GTPase, IMAP family member 4)
- GIMAP6 (GTPase, IMAP family member 6)
- GIMAP8 (GTPase, IMAP family member 8)
- GJA4 (gap junction protein alpha 4)
- GJA5 (gap junction protein alpha 5)
- HLA-DPA1 (major histocompatibility complex, class II, DP alpha 1)
- HLA-DPB1 (major histocompatibility complex, class II, DP beta 1)
- HLA-DRA (major histocompatibility complex, class II, DR alpha)
- HPGDS (hematopoietic prostaglandin D synthase)
- IL33 (interleukin 33)
- ITGA9 (integrin subunit alpha 9)
- ITIH5 (inter-alpha-trypsin inhibitor heavy chain 5)
- ITM2A (integral membrane protein 2A)
- KDR (kinase insert domain receptor)
- KIT (KIT proto-oncogene, receptor tyrosine kinase)
- LDB2 (LIM domain binding 2)
- LRRC32 (leucine rich repeat containing 32)
- LYVE1 (lymphatic vessel endothelial hyaluronan receptor 1)
- MMRN1 (multimerin 1)
- MRC1 (mannose receptor C-type 1)
- MS4A4A (membrane spanning 4-domains A4A)
- MS4A6A (membrane spanning 4-domains A6A)
- MYCT1 (MYC target 1)
- MYH11 (myosin heavy chain 11)
- NOTCH4 (notch receptor 4)
- PECAM1 (platelet and endothelial cell adhesion molecule 1)
- PLVAP (plasmalemma vesicle associated protein)
- PREX2 (phosphatidylinositol-3,4,5-trisphosphate dependent Rac exchange factor 2)
- PROM1 (prominin 1)
- PTPRC (protein tyrosine phosphatase receptor type C)
- RAMP2 (receptor activity modifying protein 2)
- RAMP3 (receptor activity modifying protein 3)
- RASL12 (RAS like family 12)
- RGS5 (regulator of G protein signaling 5)
- RNASE1 (ribonuclease A family member 1, pancreatic)
- ROBO4 (roundabout guidance receptor 4)
- SELE (selectin E)
- SELP (selectin P)
- SERPING1 (serpin family G member 1)
- SHE (Src homology 2 domain containing E)
- SHROOM4 (shroom family member 4)
- SLC40A1 (solute carrier family 40 member 1)
- SLCO2B1 (solute carrier organic anion transporter family member 2B1)
- SMOC2 (SPARC related modular calcium binding 2)
- SORBS1 (sorbin and SH3 domain containing 1)
- SOX17 (SRY-box transcription factor 17)
- SPARCL1 (SPARC like 1)
- STAB1 (stabilin 1)
- TCF4 (transcription factor 4)
- TDRD10 (tudor domain containing 10)
- TEK (TEK receptor tyrosine kinase)
- TIE1 (tyrosine kinase with immunoglobulin like and EGF like domains 1)
- TMEM176A (transmembrane protein 176A)
- TMEM176B (transmembrane protein 176B)
- TPSAB1 (tryptase alpha/beta 1)
- VCAM1 (vascular cell adhesion molecule 1)
- VSIG4 (V-set and immunoglobulin domain containing 4)
- VWF (von Willebrand factor)
